Kinase: CDK7 (cyclin dependent kinase 7)
Species: Homo sapiens
Database: KEA3, STRING library
Content: functional partners from STRING

Associated proteins (1214):
TTC12, AK6, RASL11A, RAB3IL1, UBE2G1, FOXJ2, SSX2B, ETNK1, APTX, ZNF512, TIMM17A, GATA2, BBS7, FANCC, SIRT1, PRIM1, LMO1, CUL3, THRA, FANCI, COPS7A, DDX11, CDC45, INTS7, XPC,
CDC27, RTEL1, MFAP1, ELAVL1, SRSF2, ADK, DIPK2A, CUL4A, RAD51B, MRPL1, UBE2B, SETD1B, ELL2, ELOA, POLR1C, PDE7B, GSK3B, DAPK3, RPS2, CPSF2, TTC8, CFLAR, SETD2, WEE2, PSMB5,
FANCD2, ISYNA1, INSR, RNF6, PGM5, TOP2B, ATM, RPS6KB1, H4C2, SUPT4H1, EIF5, PPP1R10, PABPC1, MTOR, HAT1, HIF3A, RASD2, CDC25A, RPS6, PELI1, FOXI3, HDAC3, CDC16, FOXI2, TAF2,
RARS1, MDM2, AURKC, H4C16, PTPA, INTS13, SRPK2, GCN1, NPM1, PTEN, BRD2, TAF1C, OGG1, ARF4, NEDD4, INTS14, RRAS2, INTS10, LCK, RAD51D, CDC20B, GTF2F2, AK2, RAD51C, SRPK1,
RBL1, PIN4, MTA1, INTS5, USP7, LHX4, SERPINC1, FHIT, PPP1CB, CHEK2, RBMX, B9D2, ELF2, MAPK8IP3, BCAS2, CDKN2A, STAT1, XRN2, RPL3, A2M, SS18, CCNY, CUL1, RABL2A, NELFCD,
TERT, FOS, STK24, UBE2U, PRMT8, BRD4, MED12, SNAPC4, FOXJ3, XRCC4, CDK15, MASP1, PHF20, H1-0, ALKBH7, LMNA, PRKACG, CPSF3, EIF4E, FTSJ3, LSM5, TAF7, CDK3, ASCC1, HASPIN,
MED4, RAD9A, CCNP, XPR1, HRAS, LSM6, ORC5, THNSL2, CCDC18, POLR3H, CDC14A, E2F2, ILF3, RAB11A, TBP, EGF, PDE4D, RAP1B, IFT57, GTSE1, PRPF40A, NUDT21, CDK10, POLR2A, AR,
UCHL5, MAPK12, GTF2H1, COPS5, CCNT1, EEF1E1, SETD1A, GTF2A2, MGAT4C, MAPKAPK3, PNCK, ANAPC10, CDKN2C, ITPKC, MSL1, KDM1A, NCBP1, UBA52, NEDD4L, H4C12, SNRPB, MED18, POLD3, RFC4, KMT2E,
CTRC, LYRM7, GTF2H2C, DDX6, RALB, CCNG1, MAP2K4, PSMC2, FOXO3, HSPA4, FOXD4L5, BCL2L1, LIG1, H4C5, CUL4B, BARD1, MED24, UXT, LEO1, PLEK, SNRPG, RPL13A, WDTC1, FOXD4, RB1,
RNF20, UBE2E3, CDK5R2, PHF23, GATA3, IRAK4, KPNB1, FOXK2, RPRD1B, EED, HINT2, RAD23B, PRKDC, TSC2, KAT2A, PSKH2, USF1, ERCC3, PPP2CA, PCF11, SF3B2, CDC14B, PPARGC1A, CDC25C, KDM6A,
PSMD6, H4C14, MYBL2, TCERG1, PAK2, MCM4, POLR2F, MPLKIP, NME1-NME2, PELI2, SSRP1, XRCC5, SRP19, PI4KB, CKS1B, PPM1G, TAF4, MLLT3, PWP1, MSH3, PHF20L1, EIF4A3, POLR2H, HPGDS, XPO1,
STK39, CSNK2A1, PARP1, TDG, PCGF6, CDKN2B, BRIX1, BRCA2, ELOA3P, LMNB1, CDKN1A, UBE2C, KLC1, PRKX, PDE5A, CAVIN1, SUPT16H, MAPK10, CSNK2A2, PIM3, CCNL2, PPRC1, CDKN2AIP, ZMAT2, HNRNPH3,
CAB39, PSMA7, RELA, MRPL17, PABPC3, BRCA1, MAPK1, RBM10, AKT1, PRIM2, DCTN6, HBB, CDCA2, NEK6, LDHA, CDK18, CETN3, PELI3, UBB, GAS7, FOXD4L3, AURKA, BCL2L11, ATP2B2, STIP1,
H4C15, WEE1, CDK13, INTS12, ZNF830, PBK, TCEANC, RUNX1, UBC, H3-7, BAG3, EAF2, NDUFA12, DHX15, SF3A1, RBM17, GEN1, HNRNPF, PYCR2, MED15, CAMK1G, UBE3A, TCF3, FZR1, RECQL5,
CARM1, PSMC6, PIM2, PRPF40B, PPIG, RUVBL2, NR5A1, OPN4, PSMD14, HSP90AA1, PIM1, FOXG1, CASP9, LSM7, STK17B, MAPK8, PLK1, RHEB, TAF1L, RPL7A, SSX1, ARL1, INTS4, MAP2K2, FOXF2,
MBP, KIF11, ATR, RARA, FOXO6, RALA, INTS9, PPP1R8, CHD1L, MAP2K5, RPS24, PSMB2, GTF2H5, GTF2H3, CSNK1A1L, ARL3, HEXIM2, PDE4A, TRIP13, ELOC, PPIE, H1-1, SRSF1, STK17A, FOXD4L4,
MRPL42, CCNF, MAPK3, CYCS, MED26, SNRPA1, PTCD1, INTS2, MCM6, TP53, SSX5, PNKP, XRCC1, FOXO4, PPIL2, DAP3, TAF1B, CCNO, PSMA3, SMAD1, TAF7L, IFT22, SRRT, POLR1D, INTS6,
IFT46, FBXW7, CCNG2, SNRPD3, RFC5, RNF2, MAD1L1, H2AX, H2AZ1, CDC25B, FOSL1, NCBP2, NFKB1, PIN1, CDK19, DHFR, MED6, PHF12, FOXC2, MDC1, CCL1, INTS1, TCEA2, EXO1, SUPT6H,
TSSK1B, NME2, RECQL, RFC1, PSMB7, EWSR1, TOP2A, BCCIP, MYLK4, GPN2, STK26, PUF60, LEF1, CDC20, UBE2I, CASP8, E2F7, CAMK4, POLD1, GATA1, RABGGTB, KPNA2, SAFB, CCNJL, RPL37,
ELOB, BIVM-ERCC5, POLR2J3, RAD21, CHAF1A, INTS3, CDK6, SLC2A6, NSUN3, ELOA3DP, SOX30, MAPK14, VDR, SF3B1, GPX3, RUVBL1, IFIT1, POU2F2, MCM3, RIT1, WWP2, C1S, FOXN3, ALB, LMNB2,
POLR1G, FOXK1, TPR, PPP1CC, COPS4, SUMO1, LONRF2, FOXE1, UPK2, CCR5, TRMT61A, ANAPC4, SGK2, CCNA2, HNF4A, KHDRBS1, TOMM34, NBN, PPP5C, BUB3, POLR1E, NRAS, INTS11, CPAP, CDK11B,
UBE2D1, AQR, TEN1-CDK3, GEM, SPO11, POLE4, CCNB2, IL6, ATP2B4, NOXRED1, GPKOW, STK32A, STK38L, POLR2C, CCNE1, LONRF3, KCNV2, TAF11, POLR3B, UBA1, ERCC1, MRPL13, SSX4B, GAPDH, SLC2A8,
H2BC5, RING1, PTGER4, HIF1A, MYCN, BORA, RPGRIP1L, SNAPC2, CDK14, RAB11B, ILF2, NELFB, CDK1, POLR2I, RAD23A, CETN2, CDT1, MED8, IMMT, SAP30, PAK4, YAP1, E2F1, CLDN3, POMZP3,
SNRPD1, CCNA1, RFC3, E2F3, TAF6, KAT2B, TAF13, NDUFAF2, TCEANC2, SETX, IFT140, SETD5, SLC2A12, CDC42, PHF13, KPNA5, RGCC, ESR1, GTF2F1, ELSPBP1, KPNA1, CCNI2, RWDD2A, APEX1, CDKN1B,
H4C13, CASP2, DNAJC2, CAMK2D, IFT80, REM2, PDE9A, SNRPE, SET, RARG, CUX1, SNRPA, ODAD4, E2F5, LSM1, RASL11B, CDKL1, H4C9, TAF5, CDC73, RPS17, TAL1, ERCC8, TMEM80, CD209,
SNRNP200, PSKH1, DDB1, MOS, GTF2H2, SMC1B, BRIP1, SUPT5H, SMC2, MAP3K8, XIAP, KPNA6, XRCC3, CDC6, H2BC17, BIRC5, TIMM23, JARID2, MED1, GMNN, SGK1, CDK9, MCM7, TCP1, TAF8,
CDK20, SAA1, TSSK6, POLR1B, DDB2, ITPKB, TTF1, MED28, RGS18, COL2A1, HMGXB4, FOXO1, LBR, SMURF1, PSPH, SLC2A13, CDC26, HINT3, CFB, MAPK4, CFAP20, GPS1, ANXA5, EPAS1, FOXN4,
POLR3A, MUS81, PMAIP1, DPY30, ORC6, PPP1CA, MYBBP1A, WWP1, FMR1, POLR1F, CCNK, SNRNP70, HSP90AB1, KPNA7, CDK17, IKBKG, CCNT2, STK38, APOBEC3G, SKIC8, ICE2, RAD17, LIG3, TBPL1, SRC,
RPA3, RPRD2, SLC2A10, MAP2K7, MSH2, GADD45A, METTL1, SSX2, SMC3, ERCC4, COIL, UBA2, CDK16, CDKN2D, JUN, ZC3H8, PARP2, FOXC1, OXSR1, SMARCA4, SBK2, CAMK1, SF3B3, ERH, BBS2,
E2F8, ANKRD37, DIRAS3, FOXE3, FOXH1, RRAD, STK32B, PRKCH, TAF1, TOPBP1, CIAO2B, CPLANE2, UHRF2, AFF4, EIF4EBP2, APPL1, H4C3, TOP1, NIM1K, KAT5, HEXIM1, CDKN3, FEN1, MAPK9, POU2F1,
RAB2A, FOXL1, RASL10A, HECW1, ORC4, PDE6B, COPS7B, POLR2E, JAG2, MAPK11, CCNYL1, FOXB1, POLR2L, H4C1, PSMA4, RIT2, ELL3, MEPCE, KHSRP, TAF4B, SMURF2, FOXA2, KARS1, CCNH, CHEK1,
CCNE2, NCOA1, COPS2, MED23, CTNNB1, MLH1, MKS1, CLDN9, FOXN1, FBL, THNSL1, GART, RECQL4, FOXB2, PSMD8, POLE3, PKDREJ, POLD4, TCEA1, FOXN2, CRLF1, PPM1A, CCNI, POLR2D, MAD2L2,
FOXR2, TBC1D32, TSSK3, STAT2, PYCR3, SNAPC5, FOXD2, ANXA2, MAPK6, LIG4, POLI, CXCR4, IFT56, PYCR1, FOXD3, RAB12, SIM1, REM1, UVSSA, NUDCD2, MED19, CCND2, PHF5A, FLNC, MAPK13,
HDAC2, HNRNPU, H2BC14, IGF1, GMDS, B9D1, H4C8, PDE11A, CASP3, DDX1, CHKA, CDC37, NAA50, MAPK15, SPAG6, BCL2A1, XPA, CDKN1C, SNAPC3, GADD45B, PIK3CA, MED13L, SNRPD2, AKT3, GTF2E1,
ERCC6L, CDK4, RAD51AP1, KDM5A, ATF7IP, CCAR2, BCKDK, POLE2, MCM5, RASL10B, TAF15, CBFB, FOXQ1, RRAS, TFB2M, SCAF8, FAAP24, SLIRP, XRCC6, SUGT1, MAPKAPK2, UBL4A, MAP2K6, POLR2K, MED14,
TTC28, PDE2A, RAB25, AKT2, RASL12, PDE6C, CCND1, UBXN7, CDC37L1, TRIM23, HDX, CDC23, SGK3, CDC7, ABL1, GADD45G, FKBP5, RRN3, MCL1, H4C4, FOXI1, PDE7A, SNRPF, MGME1, SAFB2,
GPX6, RPS6KB2, TMEM231, NHP2, TMEM67, TYMS, POLE, TTC31, INS, PSMD12, PDGFRB, TSSK4, ZNF143, MRPL22, LMO2, NSMCE1, WRN, PDE10A, KPNA4, SSX4, POLK, KDM5B, HUS1, COPS3, IFT54,
MAD2L1, MAP2K3, DDX39B, NRIP1, H2BC21, LASP1, RASD1, LIN9, H4C11, ERAS, DUSP11, SNAPC1, CCND3, SSX2IP, BUB1B, PDE6A, BBS4, FOXR1, MED13, SMG1, TAF9B, PPP1R7, ALKBH8, HTATSF1, PDPK1,
CSTF2T, MAPK7, FOXD4L1, SKP2, DIRAS1, ETS1, PAF1, E2F6, PLEKHA5, PPIH, PGM1, CCNQ, CDK5, TCEA3, CNPPD1, HMGN1, CCNB3, MRE11, HNRNPC, LARP7, PEPD, U2AF2, RPS5, NUP37, MYC,
TAF3, MAP2K1, LDB1, TMEM216, CCT2, TRMT61B, SMC1A, RIOK1, RPAP2, THOC7, CSTF2, BRF1, RPA2, A1BG-AS1, UBTF, SP1, RAP2A, NCOA3, TAF1D, DYRK1A, RFC2, H2AZ2, RAD51, TMEM17, VEGFA,
H2BC15, DBF4, EIF2S2, MED31, UBE2A, USF2, EZH2, CWC27, PDE4C, POLD2, FOXD1, RPS27A, ITCH, FOXD4L6, CPLX4, TTBK2, MSH6, PHAX, KDM6B, GTF2B, PRKAA2, DIRAS2, CCNB1, RAB3IP, CDK8,
ZBED1, TEF, PLEKHA7, FOXJ1, PPM1B, FOXF1, RBX1, FKBP3, TSLIG2, RPLP0, ERCC2, H4C6, SKP1, NABP2, CCNL1, ELL, SIM2, FOXS1, GNB5, CACYBP, CDK2, ICE1, RBM8A, PSMA6, POLR1H,
SSB, KIF20A, NUCLEOLIN, TSSK2, RPAP3, CSNK1A1, RRM2, RNGTT, TAF12, ETF1, POLR2M, SSU72, CDK5R1, TFDP1, PSMA2, FOXL2, NELFA, EP300, GTF2I, XAB2, NOTCH1, H2BC11, MED7, H2BC26, OGT,
MTREX, NAE1, PCNA, SYDE2, MRAS, IWS1, MMS19, RPA1, AURKB, CDK2AP1, PRKCI, MRM2, RNMT, UBAP2L, CHD1, PTBP1, FBXO5, CREBBP, COPS6, CAMK1D, ERCC5, CDC5L, CUL2, MCM10, RPRD1A,
NFATC2, DHX38, TAF1A, AREG, HINT1, COPS8, ERCC6, RERGL, RNF7, EGR1, SUB1, RAD52, APAF1, CCNJ, ZCCHC9, TRRAP, CDK12, BUB1, RABL2B, CTDP1, TCF12, PRPF19, RAP2B, MNAT1, SNRPB2,
IFT81, CAMK2A, PDE4B, MED17, MCM2, BRD3, DOT1L, POLR2B, E2F4, NPAS1, TAF10, RERG, PRKACA, CDC34, ERCC6L2, MLH3, ELOA2, MORF4L1, RIOK2, UHRF1, RCOR1, RHEBL1, PRKACB, METAP2, NCOR1,
TBCA, HDAC1, RNF14, KRAS, SFN, MED21, NPAS3, RSL24D1, STK3, NELFE, APC, PRKAA1, WWTR1, NEK3, SNRPC, PPP2CB, LSM3, POLR2J, KPNA3, BRF2, PSMA1, CKS2, ATP5F1B, ETS2, POLR2G,
SSX7, RTF1, LGALS4, AAR2, IFT172, POLR1A, FOXM1, INTS8, PKMYT1, RAP2C, ARL13B, MLLT1, MUTYH, CCNC, ALKBH5, PHKG1, GTF2A1, STAT3, NABP1, GTF2H4, CTR9, HNRNPA1, RAP1A, H6PD, PPWD1,
GTF2E2, ADRM1, PRPF8, UBE2E2, TBPL2, STK25, DNAAF4, EAF1, HECW2, SSX3, UNG, IFT88, NKTR, FTSJ1
